DIETHYLENETRIAMINE
Homo sapiens, DSigDB

Evidence: PubChem bioassay activity

Targets (4):
- GAPDH (glyceraldehyde-3-phosphate dehydrogenase)
- VDR (vitamin D receptor): Potency 15.8489 uM
- POLK (DNA polymerase kappa): Potency 1.0621 uM
- AR (androgen receptor): Ratio Potency (uM) 2.48709 uM
